AT1G29950
Arabidopsis thaliana, AGRIS AtRegNet

Unconfirmed direct targets, activated, PMID 25265867 (1):
- VND7 (vascular related NAC-domain protein 7)
